# acylglycerol O-acyltransferase activity

Organism: Homo sapiens
Source: Gene Ontology annotations
Aspect: molecular function
Evidence codes: IDA direct assay; IEA electronic annotation; ISS sequence or structural similarity; TAS traceable author statement

Catalysis of the transfer of an acyl group to an oxygen atom on the acylglycerol molecule.

Genes annotated directly (4):
- PNPLA4 (patatin like domain 4, phospholipase and triacylglycerol lipase): enables, IDA PMID:17603008
- PNPLA3 (patatin like domain 3, 1-acylglycerol-3-phosphate O-acyltransferase): enables, TAS
- PLA2G15 (phospholipase A2 group XV): enables, ISS; IEA
- PNPLA2 (patatin like domain 2, triacylglycerol lipase): enables, IDA PMID:17603008; TAS

Further genes annotated to more specific terms (30):
- ABHD5 (abhydrolase domain containing 5, lysophosphatidic acid acyltransferase)
- AGPAT1 (1-acylglycerol-3-phosphate O-acyltransferase 1)
- AGPAT2 (1-acylglycerol-3-phosphate O-acyltransferase 2)
- AGPAT3 (1-acylglycerol-3-phosphate O-acyltransferase 3)
- AGPAT4 (1-acylglycerol-3-phosphate O-acyltransferase 4)
- AGPAT5 (1-acylglycerol-3-phosphate O-acyltransferase 5)
- AWAT1 (acyl-CoA wax alcohol acyltransferase 1)
- AWAT2 (acyl-CoA wax alcohol acyltransferase 2)
- CRLS1 (cardiolipin synthase 1)
- DGAT1 (diacylglycerol O-acyltransferase 1)
- DGAT2 (diacylglycerol O-acyltransferase 2)
- DGAT2L6 (diacylglycerol O-acyltransferase 2 like 6)
- GPAT2 (glycerol-3-phosphate acyltransferase 2, mitochondrial)
- GPAT3 (glycerol-3-phosphate acyltransferase 3)
- GPAT4 (glycerol-3-phosphate acyltransferase 4)
- LCLAT1 (lysocardiolipin acyltransferase 1)
- LPCAT1 (lysophosphatidylcholine acyltransferase 1)
- LPCAT2 (lysophosphatidylcholine acyltransferase 2)
- LPCAT3 (lysophosphatidylcholine acyltransferase 3)
- LPCAT4 (lysophosphatidylcholine acyltransferase 4)
- LPGAT1 (lysophosphatidylglycerol acyltransferase 1)
- MBOAT1 (membrane bound glycerophospholipid O-acyltransferase 1)
- MBOAT2 (membrane bound glycerophospholipid O-acyltransferase 2)
- MBOAT7 (membrane bound acylglycerophosphatidylinositol O-acyltransferase MBOAT7)
- MOGAT1 (monoacylglycerol O-acyltransferase 1)
- MOGAT2 (monoacylglycerol O-acyltransferase 2)
- MOGAT3 (monoacylglycerol O-acyltransferase 3)
- PNPLA5 (patatin like domain 5, triacylglycerol lipase)
- TAFAZZIN (tafazzin, phospholipid-lysophospholipid transacylase)
- TMEM68 (transmembrane protein 68)

Identifier: GO:0016411
Parent terms: is a acyltransferase activity, transferring groups other than amino-acyl groups
Child terms with annotated genes: 1-acylglycerol-3-phosphate O-acyltransferase activity (21); 2-acylglycerol O-acyltransferase activity (8); diacylglycerol O-acyltransferase activity (9); mono-olein transacylation activity (3); diolein transacylation activity (4)
